# RP11-69H14.6

Organism: Homo sapiens
Source: miEAA, NPInter mature

microRNAs (1):
- hsa-miR-204-3p
